# Toriello Carey syndrome

Organism: Homo sapiens
Source: Enrichr library Rare Diseases AutoRIF Gene Lists
Set type: genes associated with a disease
Resource: https://amp.pharm.mssm.edu/geneshot/

Genes (10):
- SCD (stearoyl-CoA desaturase)
- F7 (coagulation factor VII)
- RIN1 (Ras and Rab interactor 1)
- SATB2 (SATB homeobox 2)
- DDX3X (DEAD-box helicase 3 X-linked)
- WNT3A (Wnt family member 3A)
- PGAP3 (post-GPI attachment to proteins phospholipase 3)
- UBE3B (ubiquitin protein ligase E3B)
- AIDA (axin interactor, dorsalization associated)
- PAN2 (poly(A) specific ribonuclease subunit PAN2)
